Ventricular Fibrillation
Homo sapiens, Harmonizome dataset DisGeNET Gene-Disease Associations

Uncontrolled contractions of muscles fibers in the left ventricle not producing contraction of the left ventricle. Ventricular fibrillation usually begins with a ventricular premature contraction and a short run of rapid ventricular tachycardia degenerating into uncoordinating ventricular fibrillations. (Human Phenotype Ontology, HP_0001663)

Link: https://www.disgenet.org/browser/0/1/0/C2751829
Set type: disease
Association: gene-disease associations curated from genetic association studies
Measurement: genetic association by data aggregation from genome-wide association and other genetic association studies

Genes (123):
ABCC9, ACADVL, ACE, ACTA1, ADORA1, AKAP9, ALG10, ALG10B, AMH, AREG, ARHGAP24, ATG5, BRD2, CACNA1C, CACNA1S, CACNA2D1, CACNB2, CALCR, CALM1, CALM2, CALR, CASP3, CD59, CD68, CLCNKB,
CLTB, CRP, CXCL8, CYP2B6, DMPK, DPP6, DRC10, DSP, EMD, EPO, ESR1, ESR2, FGF1, FKBP1B, FMR1, FSD1, FSD1L, FSHR, GABRA3, GALNS, GDF15, GH1, GJA1, GPD1L, GYG1,
HCN4, HEY2, HIF1A, HLA-G, IL3, IL31RA, IL6, INS, KCNA4, KCNA5, KCND3, KCNE1, KCNE2, KCNE3, KCNE5, KCNH2, KCNJ18, KCNJ2, KCNJ8, KCNK3, KCNMB1, KCNQ1, KLK4, LEF1, LHCGR,
LMNA, LUC7L3, MTMR11, MUC4, MYBPC3, MYL3, NDUFB11, NPPB, PGD, PGR, PGRMC1, PIK3CA, PKP2, PLAT, PLAU, POR, PRKAG2, PTPRC, RANGRF, RYR2, SCD, SCN10A, SCN1B, SCN2B, SCN3B,
SCN4A, SCN5A, SELP, SEMA3A, SERPINA5, SLC12A3, SLC4A3, SLC6A4, SLC6A8, SLC9A1, SLCO2A1, SLMAP, SMAD3, SMUG1, SNTA1, SOD2, SS18, TANGO2, TBX18, TNNC1, TP53, TP73, TRPM4
